Relations of Homo sapiens YWHAG in MSigDB transcription factor motif sets, through Pathway Commons

YWHAG has its expression controlled by ATF2; CDC5L; CEBPA; CEBPG; CUX1; E4F1; EGR1; EGR2; EGR3; ESRRA; FOXA1; FOXD3; GATA4; HLF; HSF1; HSF2; IRF1; JUN; KLF12; LEF1; MAFG; MAZ; MEF2A; NFE2; NFE2L1.
YWHAG has its expression controlled by NFE2L2; NFIL3; OR5I1; PAX4; RFX1; SP1; SRY; STAT1; STAT2; TFCP2; VDR; ZIC1; ZIC2; ZNF384.